Organism: Homo sapiens
Source: Enrichr library Rummagene signatures
Set type: gene sets mined from supplementary tables of open-access papers
Resource: https://rummagene.com/

Labelled up (87):
ADORA2A, CCL25, CCL4, CCL4L1, CCL4L2, CCL5, CD2, CD27, CD38, CD3D, CD7, CD8A, CD8B, CD8B2, CR1, CR1L, CRTAM, CXCL10, CXCL13, CXCL9, CXCR3, DTHD1, FASLG, FCRL1, FCRL2,
FCRL3, FCRL5, GBP5, GPR171, GTSF1L, GZMA, GZMB, GZMH, GZMK, HAVCR1, IDO1, IFNG, IKZF3, IL21, JAKMIP1, KIR2DL1, KIR2DL2, KIR2DL3, KIR2DL4, KIR2DL5A, KIR2DL5B, KIR2DP1, KIR2DS1, KIR2DS2, KIR2DS3,
KIR2DS4, KIR2DS5, KIR3DL1, KIR3DL2, KIR3DL3, KIR3DP1, KIR3DS1, KLRC1, KLRC4, KLRD1, LAG3, LCN8, MNDA, NEUROG3, NKG7, PDCD1, PLA2G2D, PRF1, PYHIN1, SH2D1A, SIGLEC14, SIGLEC5, SIRPB1, SIRPG, SIT1,
SLAMF6, SLC27A2, STAP1, TBX21, THEMIS, TIGIT, TNFRSF17, TRAT1, UBD, XCL1, XCL2, ZBP1

Gene set: PMC9069107-Table 3.Xlsx-Up-Regurated genes-Table S3 63 Upregulated Genes In The High-Immunity Cohort
Study: PMC9069107
